Gene set: positive regulation of ATP biosynthetic process
Species: Homo sapiens
Database: Harmonizome dataset GO Biological Process Annotations 2025
Description: Any process that activates or increases the frequency, rate or extent of ATP biosynthetic process. (Gene Ontology, GO_2001171)
Link: http://amigo.geneontology.org/amigo/term/GO:2001171
Set type: biological process
Association: gene-biological process associations from curated gene annotations
Measurement: association by literature curation

Genes (8):
TREM2 PID1 IL4 ENO1 PPARA PINK1 VCP TMSB4X
